Organism: Homo sapiens
Source: Harmonizome dataset Pathway Commons Protein-Protein Interactions
Set type: interacting protein
Association: protein-protein associations from low-throughput or high-throughput protein-protein interaction data
Measurement: association by data aggregation

Genes (79):
- ABCB8 (ATP binding cassette subfamily B member 8)
- ABCF1 (ATP binding cassette subfamily F member 1)
- ACTN4 (actinin alpha 4)
- AHNAK (AHNAK nucleoprotein)
- APC (APC regulator of Wnt signaling pathway)
- APP (amyloid beta precursor protein)
- ARHGAP17 (Rho GTPase activating protein 17)
- ARHGAP4 (Rho GTPase activating protein 4)
- ATAD3A (ATPase family AAA domain containing 3A)
- ATP5F1B (ATP synthase F1 subunit beta)
- CAP1 (cyclase associated actin cytoskeleton regulatory protein 1)
- CD44 (CD44 molecule (IN blood group))
- CHCHD3 (coiled-coil-helix-coiled-coil-helix domain containing 3)
- COPB1 (coat protein complex I subunit beta 1)
- CORO1A (coronin 1A)
- CORO1C (coronin 1C)
- CTNNB1 (catenin beta 1)
- CTTNBP2NL (CTTNBP2 N-terminal like)
- CWF19L1 (CWF19 like cell cycle control factor 1)
- FGFR1OP2 (FGFR1 oncogene partner 2)
- FKBP15 (FKBP prolyl isomerase family member 15)
- FLI1 (Fli-1 proto-oncogene, ETS transcription factor)
- FLII (FLII actin remodeling protein)
- FLNB (filamin B)
- GAS7 (growth arrest specific 7)
- GEMIN5 (gem nuclear organelle associated protein 5)
- HSP90B1 (heat shock protein 90 beta family member 1)
- HSPA1B (heat shock protein family A (Hsp70) member 1B)
- HSPA5 (heat shock protein family A (Hsp70) member 5)
- KCTD10 (potassium channel tetramerization domain containing 10)
- KIAA1671 (KIAA1671)
- LIMA1 (LIM domain and actin binding 1)
- LMO7 (LIM domain 7)
- LSP1 (lymphocyte specific protein 1)
- MMS19 (MMS19 cytosolic iron-sulfur assembly component)
- MOB4 (MOB family member 4, phocein)
- MS4A1 (membrane spanning 4-domains A1)
- MTCH2 (mitochondrial carrier 2)
- NACC1 (nucleus accumbens associated 1)
- NPM1 (nucleophosmin 1)
- NRF1 (nuclear respiratory factor 1)
- NUFIP2 (nuclear FMR1 interacting protein 2)
- OTUD4 (OTU deubiquitinase 4)
- PARP1 (poly(ADP-ribose) polymerase 1)
- PARVG (parvin gamma)
- PBK (PDZ binding kinase)
- PFN1 (profilin 1)
- PFN2 (profilin 2)
- PHB2 (prohibitin 2)
- PLEC (plectin)
- PPP1R12A (protein phosphatase 1 regulatory subunit 12A)
- PRPF40A (pre-mRNA processing factor 40A)
- RAC1 (Rac family small GTPase 1)
- RALY (RALY heterogeneous nuclear ribonucleoprotein)
- RPL11 (ribosomal protein L11)
- SIKE1 (suppressor of IKBKE 1)
- SIPA1 (signal-induced proliferation-associated 1)
- SIPA1L3 (signal induced proliferation associated 1 like 3)
- SLMAP (sarcolemma associated protein)
- SRGAP2 (SLIT-ROBO Rho GTPase activating protein 2)
- SSRP1 (structure specific recognition protein 1)
- STK24 (serine/threonine kinase 24)
- STOM (stomatin)
- STRIP1 (striatin interacting protein 1)
- STRN (striatin)
- STRN3 (striatin 3)
- STRN4 (striatin 4)
- SUPT16H (SPT16 homolog, facilitates chromatin remodeling subunit)
- TAP2 (transporter 2, ATP binding cassette subfamily B member)
- TCERG1 (transcription elongation regulator 1)
- TIA1 (TIA1 cytotoxic granule associated RNA binding protein)
- TMPO (thymopoietin)
- TOMM40 (translocase of outer mitochondrial membrane 40)
- TUFM (Tu translation elongation factor, mitochondrial)
- UBC (ubiquitin C)
- VDAC1 (voltage dependent anion channel 1)
- XRCC5 (X-ray repair cross complementing 5)
- XRCC6 (X-ray repair cross complementing 6)
- ZNF787 (zinc finger protein 787)

Set: FMNL1
formin-like 1. This gene encodes a formin-related protein. Formin-related proteins have been implicated in morphogenesis, cytokinesis, and cell polarity. An alternative splice variant has been described but its full length sequence has not been determined. [provided by RefSeq, Jul 2008] (NCBI Entrez Gene Database, 752)
Link: http://www.ncbi.nlm.nih.gov/gene/752
